Organism: Drosophila melanogaster
Source: FlyEnrichr library GO Biological Process GeneRIF
Set type: genes linked to the term through PubMed papers that mention both

Genes (9):
spn-A, Kdm4A, Chd1, Taf10b, Fancm, Marcal1, spn-B, piwi, Taf10

Set: regulation of DNA repair (GO:0006282)
